microRNA set: Frontotemporal Lobar Degeneration
Species: Homo sapiens
Database: miEAA, MNDR precursor

microRNAs (139):
hsa-let-7a-1 hsa-let-7a-2 hsa-let-7a-3 hsa-let-7f-1 hsa-let-7f-2 hsa-mir-1-1 hsa-mir-1-2 hsa-mir-101-1 hsa-mir-101-2 hsa-mir-103a-1 hsa-mir-103a-2 hsa-mir-103b-1 hsa-mir-103b-2 hsa-mir-105-1 hsa-mir-105-2 hsa-mir-1184-1 hsa-mir-1233-1 hsa-mir-1233-2 hsa-mir-124-1 hsa-mir-124-2 hsa-mir-124-3 hsa-mir-125b-1 hsa-mir-125b-2 hsa-mir-128-1 hsa-mir-128-2
hsa-mir-1285-1 hsa-mir-1285-2 hsa-mir-129-1 hsa-mir-129-2 hsa-mir-1302-1 hsa-mir-1302-2 hsa-mir-1302-3 hsa-mir-1302-4 hsa-mir-1302-5 hsa-mir-1302-6 hsa-mir-1302-7 hsa-mir-1302-8 hsa-mir-133a-1 hsa-mir-133a-2 hsa-mir-135a-1 hsa-mir-135a-2 hsa-mir-138-1 hsa-mir-138-2 hsa-mir-151a hsa-mir-153-1 hsa-mir-153-2 hsa-mir-16-1 hsa-mir-16-2 hsa-mir-181a-1 hsa-mir-181a-2
hsa-mir-181b-1 hsa-mir-181b-2 hsa-mir-194-1 hsa-mir-194-2 hsa-mir-196a-1 hsa-mir-196a-2 hsa-mir-1972-1 hsa-mir-199a-1 hsa-mir-199a-2 hsa-mir-19b-1 hsa-mir-19b-2 hsa-mir-203a hsa-mir-218-1 hsa-mir-218-2 hsa-mir-24-1 hsa-mir-24-2 hsa-mir-26a-1 hsa-mir-26a-2 hsa-mir-29b-1 hsa-mir-29b-2 hsa-mir-30c-1 hsa-mir-30c-2 hsa-mir-3130-1 hsa-mir-3130-2 hsa-mir-3179-1
hsa-mir-3179-2 hsa-mir-3179-3 hsa-mir-320b-1 hsa-mir-320b-2 hsa-mir-320c-1 hsa-mir-320c-2 hsa-mir-320d-1 hsa-mir-320d-2 hsa-mir-329-1 hsa-mir-329-2 hsa-mir-371a hsa-mir-376a-1 hsa-mir-376a-2 hsa-mir-378d-1 hsa-mir-378d-2 hsa-mir-450a-1 hsa-mir-450a-2 hsa-mir-451a hsa-mir-486-1 hsa-mir-509-1 hsa-mir-509-2 hsa-mir-509-3 hsa-mir-512-1 hsa-mir-512-2 hsa-mir-513a-1
hsa-mir-513a-2 hsa-mir-514a-1 hsa-mir-514a-2 hsa-mir-514a-3 hsa-mir-515-1 hsa-mir-515-2 hsa-mir-516b-1 hsa-mir-516b-2 hsa-mir-518a-1 hsa-mir-518a-2 hsa-mir-519a-1 hsa-mir-519a-2 hsa-mir-521-1 hsa-mir-521-2 hsa-mir-526a-1 hsa-mir-526a-2 hsa-mir-548a-1 hsa-mir-548a-2 hsa-mir-548a-3 hsa-mir-548d-1 hsa-mir-548d-2 hsa-mir-550a-1 hsa-mir-550a-2 hsa-mir-550a-3 hsa-mir-550b-1
hsa-mir-550b-2 hsa-mir-663a hsa-mir-664a hsa-mir-7-1 hsa-mir-7-2 hsa-mir-7-3 hsa-mir-9-1 hsa-mir-9-2 hsa-mir-9-3 hsa-mir-92a-1 hsa-mir-92a-2 hsa-mir-941-1 hsa-mir-941-3 hsa-mir-941-4
